microRNA set: ZNF738
Species: Homo sapiens
Database: miEAA, miRTarBase mature

microRNAs (31):
- hsa-miR-6884-5p
- hsa-miR-202-3p
- hsa-miR-6746-5p
- hsa-miR-6818-5p
- hsa-miR-98-5p
- hsa-let-7g-5p
- hsa-miR-146b-5p
- hsa-miR-6771-5p
- hsa-miR-4478
- hsa-miR-3929
- hsa-let-7b-5p
- hsa-let-7f-5p
- hsa-miR-6867-5p
- hsa-miR-146a-5p
- hsa-miR-147a
- hsa-miR-7160-5p
- hsa-let-7a-5p
- hsa-miR-7153-5p
- hsa-let-7i-5p
- hsa-miR-485-5p
- hsa-miR-5010-3p
- hsa-miR-6888-5p
- hsa-miR-665
- hsa-miR-7162-3p
- hsa-miR-574-5p
- hsa-miR-2113
- hsa-let-7e-5p
- hsa-miR-4458
- hsa-miR-4500
- hsa-let-7d-5p
- hsa-let-7c-5p
